# Cardiac Muscle Cell Action Potential Involved in Contraction (GO:0086002)

Organism: Homo sapiens
Source: Enrichr library GO Biological Process 2026
Set type: genes annotated to a Gene Ontology biological process
Resource: http://www.geneontology.org/

Genes (38):
ANK2, ATP1A1, CACNA1C, CACNA1D, CACNA1G, CACNA2D1, CAV3, FGF12, GJA1, GJC1, GPD1L, KCNA5, KCNE1, KCNE2, KCNE3, KCNE4, KCNE5, KCNH2, KCNJ2, KCNQ1, NEDD4L, PKP2, RYR2, SCN10A, SCN11A,
SCN1A, SCN1B, SCN2A, SCN2B, SCN3A, SCN3B, SCN4A, SCN4B, SCN5A, SCN7A, SCN8A, SCN9A, SNTA1
